Organism: Homo sapiens
Source: Harmonizome dataset GeneRIF Biological Term Annotations
Set type: biological term
Association: gene-biological term associations from literature-supported statements describing functions of genes
Measurement: association by literature curation

Genes (7):
ERCC3, RNF113A, GTF2H4, GTF2H5, MPLKIP, COL6A1, ERCC2

Gene list: trichothiodystrophy
